Organism: Bos taurus
Source: Gene Ontology annotations
Aspect: molecular function
Evidence codes: IEA electronic annotation; ISS sequence or structural similarity

Genes annotated directly (1):
- IMPA1 (inositol monophosphatase 1): enables, ISS; IEA

GO term: inositol monophosphate 3-phosphatase activity
Catalysis of the reaction: 1D-myo-inositol 3-phosphate + H2O = myo-inositol + phosphate.
Identifier: GO:0052832
Parent terms: is a inositol monophosphate phosphatase activity
